Set: OSC-19
Species: Homo sapiens
Database: Harmonizome dataset COSMIC Cell Line Gene CNV Profiles
Description: cell line derived from -666 (Catalogue of Somatic Mutations In Cancer)
Set type: cell line
Association: gene-cell line associations by copy number variation of gene across cell lines
Measurement: copy number variation by microarray

High copy number (763):
FOXRED2, ANKRD54, TXN2, CSF2RB, NOL12, TMPRSS6, NCF4, C1QTNF6, MICALL1, GCAT, CYTH4, MFNG, KCTD17, EIF3L, CSNK1E, DMC1, PDXP, IL2RB, CACNG2, PVALB, H1-0, DDX17, TMEM184B, BAIAP2L2, TRIOBP,
CARD10, MAFF, SH3BP1, RAC2, GALR3, LGALS2, MPST, KDELR3, LGALS1, TOMM22, PICK1, CIMIP4, ELFN2, SLC16A8, TST, PLA2G6, CDC42EP1, MIR658, LOC400927, EIF3D, APOL1, FAM227A, MIR659, APOL2, SSTR3,
CBY1, APOL4, IFT27, APOL3, GGA1, ADAM33, LOC284912, MIR563, GFRA4, METTL6, COL6A4P1, COLQ, APOL6, SIGLEC1, RASD2, HACL1, NR2C2, SH3BP5, MB, FGD5-AS1, HMGXB4, TOM1, MIR3909, HMOX1, MRPS25,
CAPN7, RBSN, ADRA1D, BTD, SH3BP5-AS1, MIR4270, MCM5, EAF1, ANKRD28, CHURC1-FNTB, FGD5, PCNA-AS1, CHURC1, LINC00654, FNTB, LINC00658, AP5S1, MIR103A2, PROKR2, RAB15, OXNAD1, SMOX, MAVS, CENPB, LOC643406,
DAZL, GRIP2, ISX, CDS2, MIR103B2, RNF24, SLC10A1, NSFL1C, PLEKHG3, GALNT16, GALNT15, CDC25B, TMEM230, SLC6A6, XPC, DPH3, ERH, EXD2, RFTN1, SLC39A9, LOC100289511, FAM194C, RASSF2, SIRPG, SPEF1,
PDYN, TMEM43, LSM3, ACTN1-DT, SIRPB2, CHCHD4, PANK2, SLC23A2, GPCPD1, GPX2, SIRPD, SIRPA, TAMM41, MIR4706, STK35, BMP2, LOC100289473, HSPA12B, CCDC174, ADISSP, PCNA, SPTB, CHGB, ATRN, C14orf39,
ESRRB, FERMT1, ISM2, TTLL3, ZBTB1, AREL1, CPNE9, ANGEL1, RPS6KL1, CRLS1, FBLN2, NDUFAF5, YLPM1, SLC8A3, ABCD4, TMEM63C, BRK1, SEC13, SNAP25, GHRL, FANCD2, UBOX5, RPL32, IL17RE, SLC4A11,
IL17RC, RPUSD3, MIR885, MTHFD1, SYNDIG1L, OGG1, SNORD110, VIPAS39, CAMK1, FAM161B, FANCD2OS, HRH1, NUMB, SIX4, AVP, SIX6, SLC6A1, BRPF1, CAND2, TPRXL, ZFYVE1, IDH3B, EMC3, ITPA, FGD5P1,
GHRLOS, DNAAF9, NOXRED1, SIX1, CRELD1, TEX21P, OXT, COQ6, IRAK2, GNRH2, DPF3, AHSA1, PNMA1, ISCA2, PPP1R36, AKAP5, MLH3, LINC00620, PAPLN, EIF2B2, SMOC1, ARPC4-TTLL3, SRSF5, ESF1, LIN52,
ZFP36L1, MIR4505, FCF1, MCM8, SLC6A11, DCAF4, VPS16, SERTAD4BP, SLC6A1-AS1, TADA3, TMED8, SAMD15, DLST, NUP210, PCED1A, MIDEAS, ZNF410, HDAC11, CIDECP1, TATDN2, ATP2B2, MTMR14, GSTZ1, MIR1260A, POMT2,
ACYP1, PTGR2, RBM25, RIOX1, FASTKD5, C20orf141, DDRGK1, TMEM40, VRTN, PROX2, CPXM1, VHL, ENTPD5, MIR4709, WNT7A, HSPA2, ZBTB25, SEL1L2, ZDHHC22, SLC38A6, LOC401052, EBF4, JAGN1, IRF2BPL, PGF,
BTBD3, SUSD6, PRRT3-AS1, LRRN4, MIR1292, ALDH6A1, BBOF1, CCDC177, VASH1, ACTN1, TMEM239, NPC2, ARPC4, PAK5, SHLD1, PRRT3, TRMT5, NGB, MNAT1, MRPS26, TRMT6, NOP56, LINC00852, PLEKHD1, LTBP2,
CIDEC, VSX2, UBOX5-AS1, LZTS3, MIR329-2, SNORD114-14, SLIRP, MIR329-1, AK7, AKT1, IFI27L2, DYNC1H1, BDKRB1, MIR493, IFI27L1, MIR539, DICER1, ASB2, MIR889, PAPOLA, CHGA, LINC00605, LINC00239, BDKRB2, DEGS2,
LOC145474, DICER1-AS1, PACS2, ANKEF1, SLC25A47, SNORD114-9, SNORD114-10, SNORD114-12, SNORD114-3, GSKIP, MIR5698, SNORD114-11, SNORD114-2, SNORD114-7, MIR3173, SNORD114-19, SNORD114-18, SNORD114-17, ZBTB42, MIR127, SNORD114-8, BTBD6, TSEN2, AHNAK2, TCL1B,
CEP170B, BTBD7, TCL1A, MIR412, SNORD114-15, COA8, SNORD114-16, MIR411, BCL11B, FAM181A-AS1, SNORD114-13, SYNJ2BP-COX16, MIR487B, MIR487A, MIR377, TMEM179, EXOC3L4, GSC, ATG2B, PIGH, GON7, SNORD114-22, MIR382, MIR380, MIR381,
SNORD114-23, SNORD114-21, SNORD114-26, SNORD114-27, LINC02914, SLIRP-OT1, SNRPB, PPP2R5C, MIR654, MEG3, MEG9, MIR655, MEG8, MIR656, MIR543, MIR758, CKB, MIR2392, SNHG10, PRKCH, TMEM229B, MIR323B, MIR323A, MIR1185-1, SNORD114-24,
SNORD114-25, SNORD113-9, ADCK1, SNORD113-4, SERPINA11, SNORD113-5, SNORD113-6, SERPINA10, SNORD113-7, SNORD113-2, SERPINA12, ERG28, ATP5MJ, SERPINA1, RTL1, CINP, MIR496, MIR495, SNORA28, SYT16, MIR431, SNORD114-28, GOLGA5, SNORD114-29, MIR299,
PLD4, TEDC1, JAG2, GPR132, MIR300, COX8C, DLK1, TRMT61A, C14orf132, SIVA1, SNORD119, MIR433, MIR432, HSP90AA1, MIR337, ITPK1, LINC03033, MIR770, SPTLC2, KCNH5, MIR4710, MIR410, PLEKHH1, PRIMA1, KLC1,
ZFYVE21, HHIPL1, KIF26A, MIR1197, WARS1, MIR136, MIR1193, MIR134, CCDC197, LINC00523, UBR7, CCNK, WDR25, WDR20, SLC25A29, C14orf180, MIR376A1, MED6, MIR376A2, IFI27, RD3L, PSEN1, MIR1247, TGM3, TGM6,
ADAM21, ADAM20, MIR665, MIR668, RGS6, SYNJ2BP, MOK, MIR1185-2, ARG2, SYNE3, MIR345, SYN2, SERPINA6, SNORD114-31, SNORD114-30, SERPINA5, FLVCR2, SERPINA9, GLRX5, SNAPC1, OTUB2, ITPK1-AS1, MIR376C, MIR376B, MIR379,
MKRN2, ADSS1, ADAM21P1, UNC79, GPATCH2L, SNW1, ALKBH1, MIR494, SLC24A4, CDC50B, TIMP4, DDX24, INF2, MIR154, VTI1B, SNORD114-4, CYP46A1, SNORD114-20, BAG5, SERPINA4, SERPINA3, TCL6, SNORD114-1, SNORD114-6, SNORD114-5,
CDCA4, CLMN, TTC9, CRIP1, LYSET, CRIP2, TTLL5, TMC2, PPP1R13B, BEGAIN, MTA1, EVL, MIR409, PCNX1, TEX22, DIO3OS, YY1, MIR541, RIN3, SNORD113-1, PPP1R13B-DT, BRF1, XRCC3, TMEM121, DIO3,
CLBA1, VESTAR, ZNF343, SERPINA13P, NUDT14, COX16, MIR369, TNFAIP2, MAP3K9, PPP4R4, MOAP1, TGFB3, MARK3, ASPG, EML1, ADAM20P1, RAF1, BATF, MIR485, CCDC85C, SETD3, ZNF839, TDRD9, RDH11, SNAP25-AS1,
FAM181A, JDP2, IFT43, LGMN, EIF5, NEK9, SEL1L, FOS, TECPR2, EIF2S1, IFTAP, GARIN2, PLEK2, STON2, RAG1, TSHR, RCOR1, TMED10, CCDC196, RAG2, GTF2A1, PPARG, PALS1, LINC01550, ISM1-AS1,
ATP6V1D, SPTLC3, ISM1, ANKRD9, DIO2, TRAF6, ZC2HC1C, MIR4309, NDUFB1, GALC, FSCN1, TRIP11, PPP4R3A, RNF216, LINC00911, TASP1, FLRT2, FBLN5, VRK1, FBXL18, LOC100129345, ACTB, MIR589, TC2N, ATXN3,
CPSF2, RNF216-IT1, GPR65, CATSPERB, SNORA11B, EFCAB11, KCNK10, CCDC88C, TTC7B, TTC8, EML5, LINC00642, SPATA7, TDP1, NRDE2, GPR68, FOXN3-AS2, FOXN3-AS1, DGLUCY, FOXN3, PSMC1, KCNK13, CALM1, ZC3H14, SNORA79,
RNU6-31P, SNORA31, MYH9, SOX10, POLR2F, LARGE-AS1, KCNJ4, JOSD1, C22orf23, MIR4534, APOL5, RBFOX2, LARGE1, MACROD2-AS1, MAX, LOC100506321, MIR3714, KAT2B, PRNT, PRNP, PRND, EFHB, MIR4708, KCNH8, SGO1-AS1,
MIR4791, PLCL2, VGLL4, RAB5A, PP2D1, DCAF5, LOC339862, SGO1, SATB1, ACOT1, HEATR4, JAG1, SLX4IP, ACOT2, ACOT4, FUT8-AS1, ACOT6, ATG7, TBC1D5, LINC00606, DHRS7, MKKS, LOC339593, IQSEC1, FLRT3,
PTPRA, FUT8, DNAL1, PCNX4, PPM1A, KIF16B, ZFYVE26, TRAF3, RAD51B, HIF1A, SYNE2, CDC42BPB, WDR89, RTN1, ESR2, SIPA1L1, AMN, RHOJ, SNORD56B, RDH12, PPP2R5E, GPHB5, LRRC9, SGPP1, HIF1A-AS2,
ELK2AP, CEP128, DIO2-AS1, GPHN, TNRC18, WIPI2, PRR5L, SLC29A4, RBAKDN, ZNF890P, RBAK, NRXN3, COMMD9, MACROD2, LINC00221, MIR4656, RPS6KA5, RBAK-RBAKDN, PAPOLB, RADIL, FOXK1, MMD2, LINC01148, LDLRAD3, PTPN21,
AP5Z1, RNF216P1, SDK1, SNTG1, SCARNA20, SNORA51, IGHG1, IGHE, IGHD, ADAM6, FAM30A, LINC00226, SNORD112

Low copy number (162):
ZNF658 ANKRD20A4P SPATA31A3 LOC100133920 FOXD4L6 ZNG1F FAM74A3 SPATA31A5 LOC100132352 FAM95B1 LOC286297 LOC440896 ZNG1E AQP7P3 PIR-FIGF LOC554249 VEGFD PIGA PGM5P2 ANKRD20A3P LOC642929 PIR ASB11 FGF7P3 GYG2
ARSL ARSD XG FHOD3 SHB FAM74A1 IGFBPL1 ALDH1B1 FAM201A FAM95C CNTNAP3 ANKRD18A PRPS2 GEMIN8 FRMPD4 ZNF658B MSL3 TRAPPC2 TLR8 TMSB4X TLR7 TCEANC TLR8-AS1 EGFL6 ATXN3L
RAB9A CA5BP1 RAI2 REPS2 OFD1 FAM9C GRPR ZRSR2 MAGEB17 BMX MAP3K15 RBBP7 CLTRN SCML1 GPM6B INE2 ASB9 ACE2 PDHA1 CA5B ACOT9 GLRA2 TXLNG FANCB PPP4R3C
MOSPD2 ADGRG2 BEND2 HCCS SYAP1 SMS YY2 MIR4768 ANOS1 PRDX4 CBLL2 NHS FAM9B AP1S2 FAM9A SAT1 CTPS2 S100G PTCHD1 MBTPS2 RPL9 SCARNA9L RPS6KA3 MAP7D2 EIF1AX
PHKA2-AS1 ZFX-AS1 SCML2 PHEX-AS1 AMELX EIF2S3 SUPT20HL2 VCX3B PHKA2 SUPT20HL1 ARHGAP6 MAGEB6 MAGEB5 MIR23C APOO CXorf58 PHEX KLHL15 LOC729609 PDK3 ARX LOC389906 SH3KBP1 VENTXP1 SMPX
LOC100288814 MIR4770 RS1 BCLAF3 CLCN4 DDX53 PPEF1 WWC3 ZFX MAGEB18 MXRA5 NLGN4X CDKL5 SCARNA23 PRKX ARSF LINC01546 VCX3A KLHL34 ARSH PCYT1B TBL1X POLA1 SHROOM2 GPR143
VCX2 CNKSR2 MIR651 PNPLA4 VCX MID1 SPATA31A6 MIR4767 PUDP STS CNTNAP3B LOC284344
